Cell type: M1 macrophage, Brain, Glioblastoma
Species: Homo sapiens
Database: CellMarker 2.0
Cell Ontology: CL:0000863
Papers: miR-504 modulates the stemness and mesenchymal transition of glioma stem cells and their interaction with microglia via delivery by extracellular vesicles. Cell death & disease 2020 (PMID 33093452)
Tissue: Brain
Condition: Glioblastoma

Marker genes (2):
- CD86 (CD86 molecule): experiment (PMID 33093452)
- TNF-α: experiment (PMID 33093452)
